# Blood-cd24 Neutrophil

Organism: Homo sapiens
Source: Enrichr library Tabula Sapiens
Set type: marker genes of a cell type
Resource: https://tabula-sapiens-portal.ds.czbiohub.org/

Genes (89):
- ACTG1 (actin gamma 1)
- ALOX5AP (arachidonate 5-lipoxygenase activating protein)
- ARHGDIB (Rho GDP dissociation inhibitor beta)
- ATP5F1E (ATP synthase F1 subunit epsilon)
- AZU1 (azurocidin 1)
- B2M (beta-2-microglobulin)
- BPI (bactericidal permeability increasing protein)
- CALM1 (calmodulin 1)
- CD24 (CD24 molecule)
- CD46 (CD46 molecule)
- CD63 (CD63 molecule)
- CEACAM6 (CEA cell adhesion molecule 6)
- CEACAM8 (CEA cell adhesion molecule 8)
- CTSG (cathepsin G)
- CYBA (cytochrome b-245 alpha chain)
- DEFA3 (defensin alpha 3)
- DEFA4 (defensin alpha 4)
- EEF1A1 (eukaryotic translation elongation factor 1 alpha 1)
- ELANE (elastase, neutrophil expressed)
- FAU (FAU ubiquitin like and ribosomal protein S30 fusion)
- FTL (ferritin light chain)
- H4C3 (H4 clustered histone 3)
- HMGB1 (high mobility group box 1)
- IFITM2 (interferon induced transmembrane protein 2)
- LCN2 (lipocalin 2)
- LTF (lactotransferrin)
- LYZ (lysozyme)
- MMP8 (matrix metallopeptidase 8)
- MNDA (myeloid cell nuclear differentiation antigen)
- MPO (myeloperoxidase)
- MS4A3 (membrane spanning 4-domains A3)
- MT-ATP6 (mitochondrially encoded ATP synthase 6)
- MT-CO1 (mitochondrially encoded cytochrome c oxidase I)
- MT-CO2 (mitochondrially encoded cytochrome c oxidase II)
- MT-CO3 (mitochondrially encoded cytochrome c oxidase III)
- MT-CYB (mitochondrially encoded cytochrome b)
- MT-ND1 (mitochondrially encoded NADH dehydrogenase 1)
- MT-ND2 (mitochondrially encoded NADH dehydrogenase 2)
- MT-ND3 (mitochondrially encoded NADH dehydrogenase 3)
- MT-ND4 (mitochondrially encoded NADH dehydrogenase 4)
- MYL12A (myosin light chain 12A)
- MYL6 (myosin light chain 6)
- OAZ1 (ornithine decarboxylase antizyme 1)
- PABPC1 (poly(A) binding protein cytoplasmic 1)
- PFN1 (profilin 1)
- PGLYRP1 (peptidoglycan recognition protein 1)
- PRTN3 (proteinase 3)
- PTMA (prothymosin alpha)
- RETN (resistin)
- RPL11 (ribosomal protein L11)
- RPL27 (ribosomal protein L27)
- RPL28 (ribosomal protein L28)
- RPL30 (ribosomal protein L30)
- RPL34 (ribosomal protein L34)
- RPL35 (ribosomal protein L35)
- RPL36 (ribosomal protein L36)
- RPL37 (ribosomal protein L37)
- RPL39 (ribosomal protein L39)
- RPL41 (ribosomal protein L41)
- RPL6 (ribosomal protein L6)
- RPL9 (ribosomal protein L9)
- RPLP1 (ribosomal protein lateral stalk subunit P1)
- RPLP2 (ribosomal protein lateral stalk subunit P2)
- RPS11 (ribosomal protein S11)
- RPS13 (ribosomal protein S13)
- RPS14 (ribosomal protein S14)
- RPS15 (ribosomal protein S15)
- RPS18 (ribosomal protein S18)
- RPS19 (ribosomal protein S19)
- RPS2 (ribosomal protein S2)
- RPS21 (ribosomal protein S21)
- RPS24 (ribosomal protein S24)
- RPS27 (ribosomal protein S27)
- RPS28 (ribosomal protein S28)
- RPS29 (ribosomal protein S29)
- RPS3 (ribosomal protein S3)
- RPS4X (ribosomal protein S4 X-linked)
- RPS8 (ribosomal protein S8)
- RPSA (ribosomal protein SA)
- S100A12 (S100 calcium binding protein A12)
- S100A6 (S100 calcium binding protein A6)
- S100A8 (S100 calcium binding protein A8)
- S100A9 (S100 calcium binding protein A9)
- SERF2 (small EDRK-rich factor 2)
- SRGN (serglycin)
- TMSB4X (thymosin beta 4 X-linked)
- TPT1 (tumor protein, translationally-controlled 1)
- TSPO (translocator protein)
- VIM (vimentin)
